# lissencephaly 1

Organism: Drosophila melanogaster
Source: Alliance of Genome Resources disease annotations
Evidence codes: IEA electronic annotation

A lissencephaly characterized by an abnormally thick cortex, reduced or abnormal lamination, and diffuse neuronal heterotopia that has material basis in heterozygous mutation in the PAFAH1B1 gene on chromosome 17p13.3.

Associated genes (1):
- Lis-1 (Lissencephaly-1): implicated via orthology, IEA based on PAFAH1B1 (Hsa)

Identifier: DOID:0112237
Synonyms: ILS; LIS1; LISSENCEPHALY, CLASSIC; LISSENCEPHALY DUE TO LIS1 MUTATION; LISSENCEPHALY SEQUENCE, ISOLATED; PAFAH1B1-related lissencephaly
Parent terms: is a lissencephaly; is a autosomal dominant disease
